BIOCARTA_MCM_PATHWAY
Mus musculus, MSigDB 2026.2.Mm, BioCarta pathways

CDK Regulation of DNA Replication. Initiation of DNA replication in eukaryotes is a highly conserved, multi-step process (replication licensing) designed to restrict initiation events to once per replication origin per S phase. Its control has been uncovered by the discovery of the cyclin dependent kinases (CDKs) as master regulators of the cell cycle and the initiator proteins of DNA replication, such as the Origin Recognition Complex (ORC), Cdc6/18, Cdt1 and the mini-chromosome maintenance complex (Mcm). The proteins and the sequence of events involved in this process are conserved throughout the eukaryotic kingdom. First, the ORC comprised of six proteins binds to replication origins in the chromosomal DNA. At the end of mitosis, ORC, Cdc6/18 and Cdt1 assist the binding of Mcm proteins 27 to chromatin, and chromatin becomes licensed for replication. The activated Mcm complex functions as a replicating helicase and moves along with the replication fork to bring the origins to the unlicensed state. The cycling of CDK activity in the cell cycle regulates the two states of replication origins, the licensed state in G1-phase and the unlicensed state for the rest of the cell cycle. The restriction on licensing is relieved when CDK falls off at the completion of mitosis to allow a new round of replication.

Members (13):
Ccne1, Cdc6, Cdk2, Cdkn1b, Kitl, Mcm4, Mcm6, Mcm7, Orc2, Orc3, Orc4, Orc5, Orc6
